DOK4 (Homo sapiens): relations recorded in curated interaction databases

DOK4 interacts with AHCYL1 (IntAct/BioGRID) [PMID 26186194, 28514442, 33961781]; AHCYL2 (IntAct/BioGRID) [PMID 26186194, 28514442, 33961781]; ANAPC16 (BioGRID) [PMID 33961781]; ANK3 (IntAct/BioGRID) [PMID 26186194, 28514442, 33961781]; ARHGAP18 (BioGRID) [PMID 33961781]; BAG3 (BioGRID) [PMID 23824909]; BCL7B (BioGRID) [PMID 33961781]; BTF3L4 (BioGRID) [PMID 33961781]; CCDC43 (BioGRID) [PMID 33961781]; CCDC6 (BioGRID) [PMID 11470823]; CCM2 (IntAct/BioGRID) [PMID 25814554]; CMSS1 (BioGRID) [PMID 33961781]; CRK (BIND/HPRD) [PMID 12730241]; CTBP1 (BioGRID) [PMID 33961781]; CWC22 (IntAct/BioGRID) [PMID 26186194, 28514442, 33961781]; DDIT4L (IntAct) [PMID 32296183]; DOK3 (IntAct/BioGRID) [PMID 25814554]; EGFR (IntAct/BioGRID) [PMID 16273093]; ELAVL1 (BioGRID) [PMID 19322201]; ELK1 (BioGRID) [PMID 28275114]; ELK4 (BioGRID) [PMID 28275114]; ERBB2 (IntAct/BioGRID) [PMID 16273093]; FHL2 (IntAct/BioGRID) [PMID 28514442, 33961781]; FYN (BIND/HPRD) [PMID 12730241]; GSE1 (IntAct/BioGRID) [PMID 26186194, 28514442, 33961781].
DOK4 interacts with HMG20A (IntAct/BioGRID) [PMID 26186194, 28514442, 33961781]; IGF1R (HPRD) [PMID 12730241]; INCA1 (IntAct/BioGRID) [PMID 32296183]; INSR (HPRD) [PMID 12730241]; KBTBD6 (IntAct/BioGRID) [PMID 26186194, 28514442, 33961781]; KBTBD7 (IntAct/BioGRID) [PMID 26186194, 28514442, 33961781]; KDM1A (BioGRID) [PMID 26186194, 33961781]; KIFBP (BioGRID) [PMID 33961781]; KLHL20 (BioGRID) [PMID 33961781]; LIX1 (IntAct/BioGRID) [PMID 25814554]; MAPRE3 (IntAct/BioGRID) [PMID 25814554]; MIER1 (IntAct/BioGRID) [PMID 26186194, 28514442]; OLIG1 (IntAct/BioGRID) [PMID 25814554]; OPRD1 (BioGRID) [PMID 23840749]; OPRK1 (BioGRID) [PMID 23840749]; OPRM1 (IntAct/BioGRID) [PMID 23840749]; PARN (BioGRID) [PMID 33961781]; PAX8 (IntAct/BioGRID) [PMID 32296183]; PBK (IntAct/BioGRID) [PMID 26186194, 28514442, 33961781]; PCM1 (BioGRID) [PMID 11470823]; PFDN5 (IntAct/BioGRID) [PMID 32296183]; PHKA2 (IntAct/BioGRID) [PMID 26186194, 28514442, 33961781]; PHKB (IntAct/BioGRID) [PMID 26186194, 28514442, 33961781]; PHKG2 (IntAct/BioGRID) [PMID 26186194, 28514442, 33961781]; PICALM (BioGRID) [PMID 33961781].
DOK4 interacts with POLR3G (BioGRID) [PMID 33961781]; PRAMEF10 (BioGRID) [PMID 33961781]; PTK2 (IntAct/BioGRID) [PMID 25814554]; PUS7 (BioGRID) [PMID 33961781]; QRSL1 (BioGRID) [PMID 33961781]; RASA1 (BIND/HPRD) [PMID 12730241]; RBP7 (IntAct/BioGRID) [PMID 25814554]; RCOR1 (IntAct/BioGRID) [PMID 26186194, 28514442, 33961781]; RCOR3 (IntAct/BioGRID) [PMID 26186194, 28514442, 33961781]; RET (BioGRID/HPRD) [PMID 11470823]; RHOU (BioGRID) [PMID 26598620]; SHTN1 (BioGRID) [PMID 33961781]; SMARCAD1 (IntAct/BioGRID) [PMID 26186194, 28514442, 33961781]; SRC (BIND/HPRD) [PMID 12730241]; SRP19 (BioGRID) [PMID 33961781]; STAT2 (IntAct/BioGRID) [PMID 25814554]; STK24 (BioGRID) [PMID 33961781]; SUPT4H1 (IntAct/BioGRID) [PMID 28514442]; SUPT5H (IntAct/BioGRID) [PMID 26186194, 28514442, 33961781]; TEK (HPRD) [PMID 11470823]; TOP3B (BioGRID) [PMID 35748872]; UBE3A (BioGRID) [PMID 33961781]; UBLCP1 (BioGRID) [PMID 33961781]; WBP4 (BioGRID) [PMID 33961781].